TBX21 (T-box transcription factor 21)
Homo sapiens, ChEA3 tissue library, hematopoietic

Content: genes co-expressed with the factor in samples of this tissue

Co-expressed genes (300):
TRBV23-1, RPL19P1, RPS2P1, PYGO2, GZMA, GZMH, GNLY, CD3E, TRBC1, RP11-57B24.1, KLRK1, TCEA1P4, CCL5, NKG7, GZMM, ZNF831, TRBJ1-5, GUSBP5, GZMB, SP140, KLRF1, FCRL6, CD247, MYBL1, KLRC1,
WASHC1, FGFBP2, TRDC, CCL4, NCR3, HNRNPA1P23, ZAP70, KLRC4-KLRK1, IFNG, LIM2, DTHD1, ETS1, KIR2DS2, KLRC2, SAMD3, RP11-129H15.4, S1PR5, AKAP8L, IL32, PRF1, NELL2, TRDJ2, TRAF3IP3, CD8A, RP11-667M19.1,
KIR3DP1, BTBD10P1, DUSP2, HMGN1P7, RP11-569D9.5, HMGB3P10, GU182343.5, SPON2, B2M, CTSW, KIR2DS3, PYHIN1, C1QTNF7, CALM1, CD7, WDR4, DGKQ, KIR2DL2, KRT72, RP5-994D16.12, KLRB1, CLIC3, TRGV7, HNRNPA1P41, TRBJ1-1,
RP11-686D22.10, KLRD1, RP11-48O20.5, TBC1D10C, CD2, KIR3DS1, XCL2, MYOM2, HMGB3P32, AK5, SYNE2, ACSL4, HEATR9, NDUFB1P2, ITK, RP11-632K20.8, SEPTIN1, TNF, TOMM20P2, TRGV10, IL18RAP, APBB1, TRBV5-6, RP11-1094M14.8, VWCE,
CX3CR1, TRGV8, KRT73, CANT1, ARAP2, PTPRCAP, SH2D1B, SLC4A11, CTB-60E11.12, PCED1B, CDC42SE1, C3orf38, KIR2DL3, SH3BP5, B4GALT2, TRDJ4, E2F3P1, GIMAP4, RP11-715J22.1, TRBJ2-2, FYN, KIR2DS4, GNG2, TRBJ2-1, ALG1L11P,
SLC1A7, TRAV6, BECN1, KIR3DL1, DNAAF9, TRIP13, ZC3H15, AC009238.6, HLA-E, TRAJ55, MRPL40P1, TRBJ1-3, CDR2, CARD11, USP47, IL2RG, LTB, TRAV26-1, EEF1B2P8, TCEAL1, KIR2DL5A, TRAC, IL10RA, ELFN2, GCN1,
CUL4AP1, ADD3, GIMAP7, DIRC3, DGKK, RPS17P13, THNSL1, TLCD3A, RRM1, TNFRSF18, SPOCK2, TRAJ22, EPOP, PGAM4P1, SLC25A28, LSM1, GZMOP, GLIPR2, RP11-1K3.1, CACYBPP1, TRBC2, REM2, RPL7AP38, PLEKHF1, GZMK,
TRAV13-2, PSMC1P11, PGGHG, POLR1H, SH2D1A, TRAV19, PXN, TNFSF14, CFAP141, RP11-686D22.6, SASH3, SGPL1, CEP295NL, SH2D2A, RP11-694I15.7, ZFYVE28, LIME1, RP4-756H11.4, EIF2B5, SLAMF6, SERPINF2, HLA-C, TRBV29-1, SMKR1, TIGIT,
OR7E29P, STK10, TRAV13-1, PI16, PRKCH, WNT1, RASD1, RP11-409C19.2, RP11-277P12.6, IKZF3, NUP155, RORA, FAM86MP, ACAA1, RNF115, CASKIN2, LMTK2, USP34, CD3G, MRPL43, RP11-606P2.1, BCL11B, POLR3GL, DOK2, PSMD10P1,
CYTH1, AANAT, DIPK1C, TTYH3, TRAJ12, KIR3DL3, CDK2AP2, ARL4C, RP11-535N6.2, SNRPGP7, KIR2DL5B, AKTIP, RP11-8J23.1, TRAJ10, TRAJ9, SPINDOC, AKNA, HSD3BP2, FCMR, RP11-144O23.22, RBBP9, GRAP2, KIR3DL2, AC013410.1, PAXX,
SPTBN5, HDAC5, FOXN3, IFITM4P, TRAJ30, HIVEP2, FANCB, ACAP1, TRAJ4, KIR2DL1, CD3D, TRPA1, TRAJ19, RP11-787P24.2, LTA, MYL12A, CD48, BP-2171C21.2, TRAV12-2, TRAV20, TDP1, IL2RB, TRAJ16, ITGAX, CLEC2B,
ZDHHC11B, FRG2EP, WIPF1, ARHGAP9, HLA-B, ELMO3, TRBJ1-4, AKR1B1, LGR6, TMC8, RUNX3, TRAJ1, FMC1-LUC7L2, TRGV5P, SVIL2P, HSPA1L, RP13-93L13.1, RASAL3, PVRIG, MBP, IPCEF1, RP11-288C17.3, PFN1P9, PLCH2, MIB2
